Organism: Mus musculus
Source: miEAA, GO Annotations indirect mature

microRNAs (78):
mmu-miR-362-3p, mmu-miR-329-3p, mmu-miR-3572-3p, mmu-miR-3085-3p, mmu-miR-101a-3p, mmu-miR-152-3p, mmu-miR-34b-5p, mmu-miR-669f-3p, mmu-miR-149-5p, mmu-miR-3064-5p, mmu-miR-3089-3p, mmu-miR-410-3p, mmu-miR-181a-5p, mmu-miR-1894-5p, mmu-miR-34a-5p, mmu-miR-449a-5p, mmu-miR-148a-3p, mmu-miR-9-5p, mmu-miR-5107-5p, mmu-miR-451a, mmu-miR-449c-5p, mmu-miR-876-5p, mmu-miR-290a-5p, mmu-miR-546, mmu-miR-1199-5p,
mmu-miR-214-3p, mmu-miR-15a-5p, mmu-miR-425-5p, mmu-miR-146a-5p, mmu-miR-10a-5p, mmu-miR-150-5p, mmu-miR-344d-3p, mmu-miR-342-5p, mmu-miR-5101, mmu-miR-3097-3p, mmu-miR-692, mmu-miR-5135, mmu-miR-340-5p, mmu-miR-3084-3p, mmu-miR-1896, mmu-miR-19b-3p, mmu-miR-292a-5p, mmu-miR-26a-5p, mmu-miR-3474, mmu-miR-10b-5p, mmu-miR-501-5p, mmu-miR-706, mmu-miR-804, mmu-miR-34c-5p, mmu-let-7b-5p,
mmu-miR-758-3p, mmu-miR-3473c, mmu-miR-344e-3p, mmu-miR-155-5p, mmu-miR-665-3p, mmu-miR-24-3p, mmu-miR-717, mmu-miR-199a-3p, mmu-miR-298-5p, mmu-miR-190a-5p, mmu-miR-129-2-3p, mmu-miR-134-5p, mmu-miR-30e-5p, mmu-miR-124-5p, mmu-miR-146b-5p, mmu-miR-148b-3p, mmu-miR-541-5p, mmu-miR-124-3p, mmu-miR-182-5p, mmu-miR-339-5p, mmu-miR-1195, mmu-miR-136-5p, mmu-miR-3089-5p, mmu-miR-129-1-3p, mmu-miR-449b,
mmu-miR-324-3p, mmu-miR-29b-1-5p, mmu-miR-709

microRNA set: GTPase activating protein binding (GO:0032794)
